craniosynostosis 6
Danio rerio, Alliance of Genome Resources disease annotations

A craniosynostosis that has material basis in heterozygous mutation in the ZIC1 gene on chromosome 3q24.

Identifier: DOID:0061008
Synonyms: CRS6
Parent terms: is a autosomal dominant disease; is a craniosynostosis
Evidence codes: IEA electronic annotation

Associated genes (1):
- zic1 (zic family member 1 (odd-paired homolog, Drosophila)): implicated via orthology, IEA based on ZIC1 (Hsa)
